# SM1R.pa

Organism: Caenorhabditis elegans
Source: WormBase anatomy annotations

post-embryonic cell of pedigree SM1R.pa

Genes expressed here (1):
- dig-1 (Mesocentin): WBPaper00028377

Identifier: WBbt:0007306
Parent terms: is a post-embryonic cell
